Structure: lateral medullary reticular formation
Species: Mus musculus
Database: Alliance of Genome Resources curated wild-type expression
Identifier: EMAPA:35482
Parent terms: part of medullary reticular formation
Child terms with annotated genes: parvicellular reticular nucleus (1)
Aspect: anatomical structure

Genes expressed here (4):
- Adam11 (a disintegrin and metallopeptidase domain 11): (TS28, RNA in situ) PMID:12088751
- Dbh (dopamine beta hydroxylase): (TS28, RNA in situ) PMID:8922421
- Hspb8 (heat shock protein family B (small) member 8): (TS28, RNA in situ) PMID:22213583
- Phox2a (paired-like homeobox 2a): (TS28, immunohistochemistry) PMID:8922421

Further genes annotated to more specific terms (1):
- Cited1 (Cbp/p300-interacting transactivator with Glu/Asp-rich carboxy-terminal domain 1)
